Gene set: SNUC1_LARGE_INTESTINE
Species: Homo sapiens
Database: Harmonizome dataset CCLE Cell Line Proteomics
Description: Colon Adenocarcinoma cell line (Cancer Cell Line Encyclopedia)
Link: https://depmap.org/portal/cell_line/SNUC1_LARGE_INTESTINE
Set type: cell line
Association: gene-cell line associations by differential expression of genes across cell lines
Measurement: protein expression by mass spectrometry

Genes (312):
FXN, PLAU, CLCN6, SPHK2, NABP2, PWWP2B, SIAH1, SMIM13, TCP11L1, POMT1, KLHL7, TMEM263, SELENOH, SYT1, REXO1, FBXO3, SUMF2, APBB1, LSM4, PHF1, SHCBP1, PGM5, CAAP1, ARL2BP, NCOA7,
PTPN2, ATG12, MRPL10, PAX1, ARB2A, CD36, DSTYK, TOR1AIP2, CARD10, INTS6, GAMT, ISY1, MOB3A, PEX14, ZNF346, TTC38, HNRNPC, DCAF5, THOC7, CUTA, ARMCX3, UBE2B, TRAPPC13, ERO1B, DCDC1,
NEFM, ANAPC4, LMNB1, DMXL2, CSPP1, NME2, NPAT, DCAKD, SLC1A3, NSA2, POU3F3, PHF23, ACTR1A, HLA-F, EFR3A, SHMT1, HCRT, RBMY1B, RAB3B, NPC1L1, UBXN7, SRP72, ZFP64, SUMO1, ZNF608,
SRPK1, IL17RA, TARS1, TIMM17B, NCKAP5L, TACC3, GNL3L, RPL17, RIMOC1, UQCRB, SSH1, EPHB3, SFMBT1, PCMTD1, PKN2, B4GALNT1, DYNC1I1, NDFIP2, ITSN2, XPC, ALG5, RASSF5, RPL35A, NAA35, EFCAB7,
PODXL, HDLBP, ARHGAP4, FBLN1, SLC25A13, MMP2, IFT20, SUV39H1, TIA1, COPB2, MTMR6, GEMIN5, BST1, SCN11A, CALD1, H2AC18, ADAMTS1, BLOC1S5, JMJD7, SUSD5, RABL2B, PMM2, TTC1, CRACD, SNIP1,
ZNF316, EP300, CAPN1, MEAF6, ZBED1, LARP1B, DSTN, IGFBP5, MYADM, GPAM, PRUNE2, PDCD5, PLCG2, CAMSAP2, BAZ2A, ZNF706, MTCL2, AKNA, KRT4, AP1B1, EVPL, WEE1, BCAS3, RPN2, SIGMAR1,
GOSR1, DSN1, SF3A1, COX5B, PIK3C2A, MAN2B2, BARD1, MAP3K2, SERGEF, POGLUT3, IPO5, RNF17, UBASH3B, GET4, NHERF1, LRP1, PJA2, BCAS1, MTRF1, CLK1, AP1G1, GAS6, LZTS1, SNAPC3, TATDN1,
DST, RPS15A, ZNF207, FARSA, TRIM8, EPHA4, TYMP, APEX1, PDXDC1, SUGP2, FOXO1, MEX3C, CCDC90B, KIF13B, ITM2C, VCAN, TIMP1, PRELID1, KIF13A, P2RX4, PDPK1, TXN2, IRF3, SDF2, ZNF552,
ADGRA3, TOMM40, KCTD12, MISP, RECQL, UTP25, BRCA2, TRNT1, SSX2IP, FNBP1L, CSDE1, ARL3, KLF3, BCL3, EPRS1, NSL1, SSR4, MYO1E, SELENOS, MAPK6, SNRNP48, SLMAP, EPB41L5, PIP5K1C, PON2,
UBAP2L, BCL9, ERGIC1, KAT6B, RFXAP, SUPT6H, P3H1, HNRNPA1, RPS21, CBR1, PTK7, HMGN3, PICK1, YEATS2, ZC3H7B, VEGFA, SAV1, ACTL8, PTGES, L1CAM, SEC24D, GCSH, FHL1, TNIP1, MECR,
HEXB, TSPAN3, YWHAG, LRIF1, ATAT1, SNCB, NDUFA5, SEC16A, UFD1, URM1, HDAC3, MED15, MAP7D1, CAV1, TPX2, PRCP, RNF130, STOM, ANAPC7, RAB28, AGL, MAF1, MND1, MORF4L1, PPME1,
UBA6, IPO8, SLC25A26, GPR107, HSPG2, TPST1, SUPT20H, PPP1R12A, RHOA, SUPT16H, KRT16, RBMS2, MEIS1, MTHFD2L, MTSS2, PHIP, ZDHHC17, MGAT5, CDT1, SLC7A6OS, HYPK, CHPF2, WNK1, TMEM65, TOMM40L,
TERF1, UBN2, KANSL1, DCBLD1, DNASE1L1, RRAGD, EXOSC4, LYSMD3, LCP2, APOL2, DCLK2, INSL6
